# Nkx2-1 (NK2 homeobox 1)

Organism: Mus musculus
Source: DoRothEA, low-confidence levels D and E
Confidence scale: A (highest, curated) to E (lowest, predicted from motifs or co-expression)

Confidence E, negative mode of regulation (2):
- Ret (ret proto-oncogene)
- Stk11 (serine/threonine kinase 11)

Confidence E, positive mode of regulation (506):
4933402J07Rik A4galt Abca1 Abca3 Abcc1 Abhd6 Ablim2 Abtb1 Acadvl Acox2 Acta1 Actn2 Actr3 Adcy5 Adig Adra2a Afp Ajap1 Alas1 Alas2 Allc Ankrd1 Ankrd2 Ankrd42 Aoc1
Aoc1l1 Aoc1l2 Aoc1l3 Ap1s2 Apbb1 Aqp4 Arf2 Arhgap27 Arl14 Arl5c Armc6 Arpc3 Arpp21 Aspscr1 Atm Atoh7 Atp5pb AY761185 Bbs7 BC051142 Bcan Bcas2 Bcl9l Bdkrb2 Begain
Bet1l Blnk Brcc3 Brip1 Btbd19 Btf3 Btk Btrc C2 Cabyr Cacng1 Cald1 Camk2g Capn8 Card10 Casp14 Catsperq Cby2 Cc2d1b Ccdc69 Cd177 Cd55 Cd55b Cdc23 Cdca2
Cdh23 Cdk14 Cdv3 Ceacam1 Ceacam10 Ceacam2 Cemip2 Cfap46 Chrna10 Chrnd Ckm Clcf1 Cmtr2 Cntnap4 Coa3 Cobl Col6a5 Coq8a Cplx2 Csrp1 Csrp3 Csta1 Csta2 Csta3 Cstdc4
Cstdc5 Cstdc6 Cstpp1 Ctbp1 Ctnna2 Ctse Ctsw Ctxn1 Cyp1b1 Cysrt1 Daam2 Dab2ip Dazap2 Dbx1 Dcaf8l Def6 Defa17 Defa2 Defa20 Defa21 Defa22 Defa23 Defa24 Defa25 Defa26
Defa27 Defa28 Defa29 Defa3 Defa30 Defa31 Defa32 Defa33 Defa34 Defa35 Defa36 Defa37 Defa38 Defa39 Defa40 Defa41 Defa42 Defa43 Defa5 Dennd3 Dgkz Dhrs4 Dhx15 Dlx1 Dmrt1
Dnah3 Dnah5 Dnhd1 Dpm3 Drd3 Dsg1a Dsg1b Dsg1c Dtx2 Dus1l Dus2 Dux Duxf3 Ecm2 Edrf1 Efs Eif1b Eif3k Eif4a2 Eif4e3 Elavl3 Engase Epb41 Ephb4 Eps8l2
Ercc3 Ermard Ermardl2 Espnl Esr2 Esyt2 Exoc6 Fancd2 Fbxo40 Fdx1 Fgf16 Fhad1 Flg2 Foxa1 Foxa2 Foxe1 Foxg1 Foxp3 Frem2 Fstl4 Ftcd Gabra6 Gata3 Gatad2a Gdf3
Gfap Gga1 Gna15 Gnb1 Gpnmb Gprc5a Gramd1b Gria1 Gsk3b Gtf2a2 H2-Eb2 Haao Hbegf Hebp1 Higd1b Hmx2 Hnrnpc Hnrnpf Hpdl Hykk Id4 Idh3g Igfn1 Iho1 Il18r1
Il21r Il5ra Imp4 Itfg2 Itgax Itih1 Itprid2 Iyd Kank1 Kcnj16 Kcnn3 Kctd14 Kctd9 Klhdc7a Klhl11 Klk1 Klk1b1 Klk1b11 Klk1b16 Klk1b21 Klk1b22 Klk1b24 Klk1b26 Klk1b27 Klk1b3
Klk1b4 Klk1b5 Klk1b8 Klk1b9 Kplce Krt1 Krt2 Krtdap Lamp1 Lca5l Lcn8 Lhx2 Lhx3 Lims1 Lix1 Lmo3 Lmod2 Lpar1 Lpxn Lrit1 Lrp2 Lrrc30 Lrrc61 Lsmem2 Lzts2
Madcam1 Map2 Mark3 Mb Mbd5 Mbd6 Mea1 Meis1 Meis2 Metap1 Mgat5 Mier1 Miox Mknk1 Mlph Mob3c Ms4a15 Msl2 Mthfd2l Mtmr7 Muc15 Mug1 Mug2 Mybpc1 Mybpc2
Mybpc3 Myf6 Myh1 Myh6 Myh7 Myl1 Myl2 Mypn Napb Nckap5l Ncmap Ncor2 Ncs1 Ndufb3 Neurod1 Neurod6 Nfam1 Nfasc Nfatc2ip Nfe2l1 Nhsl2 Nrap Ntf5 Nudt16 Nudt16l1
Nudt16l2 Nxt2 Oga Ogdhl Or13a1 Or6y1 Orc5 Osm Otof Otulinl Otx2 Ovol1 P2ry12 P3h1 Pacsin1 Pah Paip2b Pcdh17 Pcdhga3 Pcp4 Pde11a Pde6b Pdpn Pgf Phactr3
Phykpl Pik3ap1 Pim3 Pkd1l2 Pknox1 Pla2g4f Plec Plekhh2 Plpp4 Plxdc2 Pmepa1 Pnck Pnoc Pop7 Ppfia4 Ppfibp2 Ppp1r17 Ppp1r3g Ppp2r5e Ppt1 Prss53 Prss54 Prss55 Psmd12 Ptger1
Ptk2b Ptprm Pygb Pygl Rabl3 Rangrf Rap1gap Rbm4 Resp18 Rfc5 Rgma Rgs10 Rgs12 Ric8a Rmi2 Rmnd5b Rnf103 Ror1 Rpusd3 Rusc1 Sall3 Scaf8 Scgb1a1 Scn1a Scnn1a
Sdk1 Septin9 Serbp1 Serpinf2 Sfta2 Sftpa1 Sftpb Sftpc Sgsm1 Sh2d3c Sh2d4b Sh3bgrl2 Sirt3 Slain2 Slc12a3 Slc13a5 Slc1a6 Slc24a1 Slc26a7 Slc30a2 Slc34a2 Slc39a8 Slc4a8 Slc52a2 Slc5a1
Slc5a8 Slc6a12 Slc7a6os Slk Smpx Sod2 Sp1 Sprr4 Sptan1 Sptbn1 Srpk2 Srsf11 Sstr2 Stfa1 Stfa2 Stfa2l1 Stfa3 Stk38l Sugp1 Sugp2 Surf4 Sybu Syf2 Sypl2 Syt9
Tas2r126 Tceal3 Tceal5 Tceal6 Tecrl Tek Tfap2c Tg Tgif1 Th Thsd7a Thtpa Timp2 Tjp2 Tm2d1 Tmem125 Tmem74b Tnfaip2 Tnrc18 Tns3 Tpo Trex2 Trim46 Trit1 Trp53bp1
Trpv1 Tshr Ttll3 Ttpal Tubgcp2 Txnl4b Ugt1a1 Ulbp1 Uri1 Uso1 Vill Vma22 Wdfy4 Wdr72 Wif1 Wnt5b Wnt7b Xirp2 Xpo4 Zc4h2 Zeb2 Zfhx3 Zfp14 Zfp146 Zfp398
Zfp704 Zfp91 Zfy1 Zfy2 Zfyve27 Zic3
